Organism: Homo sapiens
Source: Harmonizome dataset BioGPS Cell Line Gene Expression Profiles
Set type: cell line
Association: gene-cell line associations by differential expression of gene across cell lines
Measurement: gene expression by microarray

High expression (1025):
MB, HOXB13, PPP3CA, ADRA2A, SYT2, MPC2, FECH, OR7E47P, USP9Y, HSD11B2, PRUNE2, GSTA1, GSTA3, EPHA7, EPHA3, RWDD2A, SLC4A4, CFAP69, MAOA, HERC3, KLK2, KLK3, TTC12, KCNN2, CCDC186,
PHF8, CNTLN, H4C8, OAZ3, ADAM7, UGT2B17, UGT2B15, PCNX2, THTPA, STK16, EHF, STXBP5L, PART1, ODAM, DFFB, LINC03124, LRRC36, JMJD4, FAM234B, MCTP2, TRIM23, NAP1L2, CELP, SLC24A2, H3C10,
CACFD1, ALDH6A1, PPFIBP2, CYP2C19, TNFRSF10C, EPN3, PIK3R2, AGPAT3, MMACHC, AMACR, KLHL20, SELENBP1, ZBBX, SESN1, DBT, ZFX, TTTY15, DGKB, FOLH1, CAB39L, ARHGEF26, SPON2, FAM110B, KDM5D, CLCN2,
NALF2, CDK19, IVD, CPB1, RPS6KA6, ELK4, ECHDC3, AMD1, PTGFR, ZNF239, MTERF4, SPECC1L, KDM6A, FOLH1B, SLC30A4, EFNA4, PAX1, KCNJ3, MARCHF2, GFOD2, THRAP3, MYBPC1, ZFY, PPFIA2, FOXA1,
C1orf116, HOMER2, TRIM36, H2AC17, H2AC13, ALOX15, TRH, ELL, EFNA5, MAP9, TUBB7P, EDA, TARP, SRSF8, PLPPR1, SLC22A11, GASK1B, NKX3-1, U2AF2, RBBP9, ZBTB16, BBS4, HPR, ZBTB10, ARHGAP6,
UGT2B28, CYP11A1, SLC9A2, GUCY1A1, AR, MYO6, PPM1A, GTF2E1, BMPR2, C11orf71, PPP2R2A, GCG, TMPRSS2, ELOVL2, FKBP5, FAAH, THNSL2, TRIM68, ENDOD1, CENPN, TMEM184C, HSD17B4, RDH11, PLPP1, CHPT1,
SNHG14, RMND5A, CYB5A, PEX10, DHRS7, TCTA, ANK3, ROGDI, MYL5, SLC25A10, SORD, TBX3, PRKACB, ASPHD1, PDHX, HEBP2, TM7SF2, PRKD1, ELL2, TP53TG5, EPM2AIP1, SIL1, PRDX6, SMCO4, FBXO28,
DMXL1, NDUFAF3, SPTBN5, SMCHD1, DCAF6, DOLK, PAPSS1, STEAP1, FAM13A, MID2, H2BC21, LRP3, TIMM8B, TSPYL4, NLRX1, CPT2, MANEA, IP6K2, MXD4, HOOK2, CCNG2, CPT1A, FAM162A, CNDP2, TP53TG1,
FAXDC2, GULP1, TLE6, SRP19, CAMSAP2, RPL3, ZNF672, ST3GAL1, STK39, ORC5, NAPG, SPRY1, APRT, ACADSB, KAT6A, PHACTR2, PIK3R3, DEGS1, SCP2, GIGYF2, HACD2, ABCC4, PIGP, ABHD2, COQ8A,
CYP39A1, PRRG4, SLC22A3, AOC2, AOAH, MAP7, LIN7A, ERCC4, CDH12, HMGCS2, HPN, ZSCAN2, ARHGAP28, RAI1, BMX, BANK1, TNFRSF10D, NCAM2, EPPK1, OXCT2, SLC26A10P, PHKG2, EPHX2, CACNA1H, PAX9,
ANKEF1, IGF2-AS, ROBO4, GRHL2, IRF6, PRRG2, ACP3, DNASE2B, PTK2B, ZNF606, CYP2C9, TBC1D30, FMO4, LDB1, LPCAT3, MCCC1, ATXN7L3B, RAB3A, PIGO, TLE3, DCAF11, EHMT1, NECAB3, MCM3AP-AS1, MAGEF1,
LARS2, TMEM168, SH3BGRL, PFKFB2, ST7, MRPL20, MRPL42, MAZ, AVIL, TREX1, GUF1, RANBP2, PLGRKT, TMEM33, PPP1R10, FAM174C, SLC25A38, PRR7, UBE2K, UBFD1, CDC42SE1, CDIP1, PSKH1, CCNH, ABCB6,
NAAA, ETV1, EPB41L4B, KRR1, PDLIM5, TPD52, FH, ANKRD17, MRPL24, MPHOSPH6, ATP5F1B, DLAT, MIPEP, MIA3, SLC37A1, NEDD4L, CPNE3, CDC42BPA, GMPPB, PCCB, POLR3B, MKLN1, HIF3A, EID1, TUT7,
CBX6, UBIAD1, GABPB1-IT1, MEAF6, GTF2H2B, TOB1, HIPK2, HMGCR, NDUFS2, GSR, ITGAX, GATA2, PLA1A, ARG1, GP2, PODXL2, NSD1, SPAG11A, FAM174B, GHR, CHRM3, TRPM2, SPDEF, MAP3K5, FGF4,
ZNF264, TRIM48, NME5, SMA4, PASK, NVL, NR3C2, GJA4, SMPDL3B, PYCR3, PDE9A, ESRP2, LTA, ALX3, TKFC, GTF2A1, ACSM3, ZNF75D, DTNB, FANCF, FBXL15, MTARC1, SECISBP2L, NFRKB, ATMIN,
TRAFD1, SHOC2, APC, CDK14, SIGLEC5, ATP5F1A, KDM6B, LRRC41, APEH, GTF3C1, ECHDC2, ATP5PB, OSBPL2, LAMTOR2, PRKAA1, MFN1, MVK, CDC73, ATP6V1A, PCGF3, ARL3, NEK9, AP3S2, SIGLEC1, GAMT,
GCFC2, FOXRED2, LRBA, NUDT2, MRPS14, NDUFB4, NDUFAF1, NPC1, ARG2, TSPYL1, ACADS, SCAMP1, NDUFV2, TMT1A, GALT, LIFR, LIG3, FRAT2, DYRK1B, ABCD1, ARPP19, ACTR1B, FOXO3, NUCLEOLIN, FAM53C,
TNRC6B, LCMT2, OLA1, SCNN1B, CCDC121, GAGE3, SETBP1, DSC2, GPRIN2, CST1, GABRB3, RFX7, ZNHIT2, TRPM4, PGGT1B, GFRA2, FGL1, RCL1, PTPRS, C7, SEMA4A, DDC, SLC34A1, KRT31, SLCO5A1,
AIRE, ABAT, CLDN7, ZNF667, KLHL9, COBLL1, SIKE1, ZNF544, HLCS, ADAM15, TRIAP1, CDH1, SLC36A1, SCAND1, COX7C, ALB, SYNJ2BP, RAB29, SRP14, HMGN5, KIF5B, PEX19, PRSS50, ZBED8, TMEM121,
MID1IP1, USP20, SDHC, NTS, CCNI, MPZL1, RPAP2, BARX2, ATP6V0E2, HINT1, HMGCS1, ARL1, LOC644450, ERG28, UAP1, KDM4B, MTARC2, B4GALT1, EXOSC7, METTL5, TBL1X, TIMM13, ZNF324B, AKAP13, MAF,
ACAD8, AP1G1, NUCKS1, STX17, CCDC90B, TMEM50B, ZNF124, PKP3, PMVK, ZCCHC2, ABCD3, TBC1D1, ISOC2, ISCA1, CERS6, TSKU, ZNF532, TBCA, PLEKHB1, HEMK2, DHCR24, CNOT7, ZFHX3, POMT2, MRPL19,
UBQLN2, MOB4, NDUFS1, SMG7, IL36A, HSPD1, TTLL12, DDT, LAD1, REST, APOBEC3F, LETM1, PSD4, NRL, CLEC7A, HSD17B7, PARK7, DUSP2, ATP5MC3, RFPL2, BTG2, FRAT1, KCNA6, SPTBN4, PRR15L,
LPAR6, GPER1, SLC8A2, TGM3, NEUROD2, IRX4, VPREB3, TPPP, SIRAL2, MTA2, FCGBP, PDZD7, RAB17, ADRB2, PRKCD, CCDC30, NHLH1, NIPSNAP1, COMT, AFF4, ACHE, CRADD, H2BC7, KCNS1, PUS3,
NDUFA7, DENND1A, F11, HYAL3, STYK1, ALDH3B2, ENDOG, CNOT9, HRH2, UAP1L1, JAG2, UBA3, RXRA, OVOL2, TMEM134, APEX1, PPP1R13B, UQCR10, NECAP1, CCL27, UBAP2L, SEC23B, TMA7, ACAT1, SLC50A1,
ANAPC13, LIMS2, RHBDD3, CBY1, CAMKK2, WWP1, SPATA20, ATP5ME, FOXJ1, PAK4, TMEM254, SLC25A11, RALGDS, NOL6, ZNF134, PAAF1, FXN, NCOA2, ZNF32, SMU1, TUSC2, BEX3, BARX1, POU3F1, AIFM1,
DDX24, SOX12, PEX5, ECI1, NLRP2, COXFA4, CNOT6, EMC9, DCP1A, BPHL, ZNF587, GSPT1, VPS52, KLHL18, COQ10B, KLHL27, ARVCF, ZNF335, GMFB, UQCRH, UQCRQ, BBS10, SIM2, PLA2G7, DNTT,
ENTPD5, SLC6A11, PIK3IP1, KCNC1, TXLNGY, WT1-AS, NOCT, RFPL3, SLC26A1, ABCC6, ZNF586, BLNK, IVL, SC5D, CMC2, RNF41, MRFAP1L1, BCR, IL5, EIF3I, ABCC5, MYCBP2, SLC6A13, YLPM1, ATP6V0D1,
DHX29, CEP170B, ZBTB1, TOMM70, SLC35F6, MED16, NCOA1, ECH1, TERF2IP, GCDH, FOCAD, CDC37L1, ZNF764, SURF1, H2BC10, CTPS2, GCN1, PLPPR2, RRAGA, BCAS2, SNRPD3, PDHB, SCMH1, PTCRA, TFPI,
PAGR1, RNF187, MTCH2, MIF, MTHFS, PEX12, SEMA3G, POLR1F, ADGRG6, GTF2F1, HPS6, TMEM131, ATP6V0B, EI24, SUOX, BDH1, HAP1, PPIG, TYW1, ATP5F1D, WDR44, LILRA5, DDRGK1, ZNF84, MAP3K10,
DHODH, REEP5, GRAMD1C, THEM6, BRF1, WNT6, LONP2, RPLP0, PDCD4, SNX4, CYB561, HS3ST2, COMP, SLC35A3, MTMR12, ZNF571, IGHD, MPZ, CISH, CDH15, ACKR3, NFAT5, RAB26, HPGD, PRKAB2,
CRYM, CIDEB, IQGAP2, EAF2, PRDM10, ZBTB7B, INPP5J, KLHL26, WARS2, KHDRBS2, DCTN4, MUTYH, NECAB2, TRMT1L, DNAH7, SRSF6, ANKHD1, DMAC2L, GNG5, ZNF354A, AQP2, OSBP, PPIP5K1, HPCA, EPN1,
PERP, TMEM186, IGFBP2, PDE3B, COQ3, POM121, SMAD6, RCHY1, TRMT1, NIT2, C1RL, PUS7L, DLST, DNAJA2, ZNF358, CKB, G6PC3, CNOT4, NOX5, LMF1, LIMCH1, LIMK2, ECHS1, ETFDH, HNRNPU,
CD209, CCT6B, RFX2, BARD1, CIAO3, HIGD1A, CHORDC1, MSI1, COX6A1, HNRNPL, CPTP, SNAPC3, POU2F2, COX17, EWSR1, BTG1, EIF4EBP2, SELENOP, MYH15, GPR137, TMEM164, EFNB2, OR1F1, DDX3Y, TG,
TFAP4, PNPLA4, MRPS16, PLA2G6, LOC100129361, COX6C, DLG3, ELOVL5, HOXC8, HMGXB3, CRYBG1, SMPD2, MYC, MAU2, CTR9, NME3, PFKM, PITX1, P2RX1, C1orf50, DBI, RTCA, PITRM1, PALS2, ZNF24,
NDUFAB1, MVD, NDUFC2, OXSM, DLD, TRPV6, SRP54, IPO13, DCTN6, H2AC14, XPNPEP3, GABARAP, SPPL2B, AKT2, PIERCE1, PSCA, TNFSF13, KLRK1, BEST1, SULT1B1, PPFIA3, TFF3, SLC44A4, C22orf46P, PRRC1,
FASTKD5, PPM1H, INPP5A, CAMK1, ABHD10, SRD5A3, SAMM50, MSMO1, APOOL, TTI2, FAN1, UCK2, DGCR11, STAB2, TDG, ZNF143, CDC40, UCP3, RFX5, HGH1, CLBA1, ATP5PF, UNC13B, FAIM, SIDT2,
MAST3, UQCR11, TNKS2, ERI2, IL23A, L3MBTL1, SPA17, PSMB5, GSK3B, POU5F1B, TWIST1, EIF4G1, PSMD6, ATG16L1, F12, MRPS33, LPIN1, SMO, DAP3, YIPF2, NADK, SLC19A2, IFT22, APOO, SLC28A1,
E4F1, H2BC4, GRB10, NT5DC2, ADAMTS1, SLC27A5, FGF21, ATF7IP, GDF9, FASN, GOLGB1, ABHD17B, SPINT1, IMP3, NDN, MLH3, APBA2, TXNL1, ACSL3, THAP3, ST20, BCLAF1, RAB11A, TXNRD2, SF3B5,
COQ6, MLST8, IFT74, DCAKD, TXNRD3, HSPE1, PNPO, H2BC6, RAB40B, HRAS, FASTKD1, PTPA, HP, NPDC1, IFT38, SLC12A7, ZKSCAN1, CST2, DBNDD1, APBB3, SSX3, VIPR1, EVPL, CGREF1, TPTE,
TSPAN1, NEU3, VSIG4, SDR39U1, LTBP3, AURKAIP1, ORMDL2, RAB3B, USP15, AKR1A1, COA4, KCTD15, TMED3, MAN2B1, BICRAL, CSNK1G3, SETDB1, WDR5B, UQCRC2, POLR2E, RPS6KB2, NDUFA1, SDAD1, XPO6, CS,
GLE1, NDUFB3, SLC38A7, TMPRSS5, NSDHL, FLCN, KMT5A, ZNF552, ZNF304, ALDH9A1, ANKRD46, SERPINB10, ARF6, LAMTOR5, ABHD4, SPG11, JAK2, CRLF1, EXD3, SPTBN2, PEX7, RNASET2, LAMC1, RABL6, AKTIP

Low expression (430):
NMT1, MOB1A, RAP1B, MRPS10, NMD3, USP48, MSH2, ANXA2, NECAP2, HSD17B12, ANXA2P2, SMYD2, MKRN2, FANCL, CLPTM1, TMEM50A, CALM2, DONSON, DMAC2, UGP2, DPY19L1, FBXO11, STK24, SAE1, OAT,
HMG20A, JAK1, SAP30BP, RGS19, CSNK2A2, SPTBN1, BTN2A1, GTPBP2, PTP4A2, BAG2, SLC35A1, GGH, ARHGEF7, NAB1, GALE, UBA2, MAFG, TRAPPC12, LASP1, RBMS1, PGM1, LRRC59, GNE, SERTAD2, SNX24,
ERLIN1, AKAP10, HLA-E, MXRA7, ACSL4, DDB1, CKS1B, GSTK1, MED13, DUSP11, PLSCR1, XPO1, RAB1A, DNAJC24, GPATCH1, XRCC1, GPS2, KIF20B, CLIC4, NOC3L, BID, SNRNP27, RPS6KA3, RBBP7, PCBP2,
MBIP, HLA-F, IER5, TBC1D31, TOP2A, KDM3A, NNT, CTSC, MBNL2, AP3S1, TPRKB, IGF2BP3, OSBPL9, NDRG3, VEZF1, CD58, TIPARP, NFU1, RFC3, STAG1, COA1, LGALS3, SLC75A1, CD47, KIF23,
MKRN1, C2CD5, TDP2, HLA-A, STK17A, CDK17, PSMD5, EMP3, MCFD2, KPNB1, CHCHD3, RERE, TIMP1, ECHDC1, PRPSAP1, IPO7, ADAM17, CFLAR, GOSR2, FAT1, HLA-G, QTMAN, BIN3, SYF2, MCUB,
ELF4, ERO1A, PLP2, SWAP70, DST, HLA-B, ANKLE2, DNAJB6, CAP1, ITGB3BP, RANGRF, RIOX1, EFHD2, RECQL, PPP1R15A, USP12, APOBEC3B, SLC7A5, WAPL, VPS54, TNKS, LGALS1, UPP1, DDOST, LPCAT4,
SH3BP5, TCERG1, NMI, GSTP1, ELK3, TTC31, INPP1, SLC1A5, WDR45B, TPBG, MAP3K7, NME4, DERA, MFF, AKAP11, VOPP1, AURKA, KPNA2, CDYL, AKR1B1, EBNA1BP2, ATP2A2, PIK3CA, NUP107, KIF11,
CD44, OBI1, NBL1, GPSM2, PAM, SERPINH1, EXT1, AMOTL2, PEX14, ZFC3H1, NUP85, S100A10, TSPAN4, TNFRSF12A, N4BP2L2, GAB2, KIF18A, TAF1B, TAGLN2, CD55, CLIC1, PRKD2, ARPC2, ARPC1B, USP11,
MET, DEK, STAT6, MEF2A, LSM14A, CDC16, KBTBD2, LAPTM4B, OPTN, ZFTA, NR3C1, TLN2, PHF11, GSTM4, PYROXD1, DESI2, PIP4K2A, SNRPC, LGALS3BP, LAMB1, TGFB1, MICB, NDE1, POLR3C, TOR1B,
RTF2, COTL1, FHL2, IL10RB, PSMC5, ANKMY2, PCGF1, TAF2, ORC3, MRGBP, CEP55, ASXL1, IPO5, UBE2L6, TNS3, MEIS2, SMC6, MAP4K3, MED4, HMGN4, PLA2G15, TAS2R16, SH3GLB1, DDAH2, CAST,
NQO1, CDC25B, EIF1, MED14, ANXA1, TRIP6, FYN, FN3KRP, RAP2C, PSMB8, NPLOC4, MED15, SIK3, HLA-C, TRMT11, SENP5, TTC23, PAQR3, MYO10, PPM1B, SEPTIN7, TNIP2, SLF2, OTUD4, AKAP12,
EPB41L2, IFNGR2, HGS, CCT4, SLC35D1, SRI, CSRP2, PTPRK, NRBF2, PXDC1, RCN1, SCRN1, SNX6, TNIP1, TASOR, EXOSC10, IRF2, TGFBR2, PDLIM7, IER3, STOM, RTN2, PMP22, ROCK2, RHOQ,
PEPD, SPRED2, CEBPB, NCOA6, FUT8, PSMD12, HSDL2, DGUOK, STAT5B, PRKCA, KDELR3, CLIP2, FBXL12, PINK1, QKI, KIF18B, BACE2, CCDC88A, TUBB6, CNN3, RSRP1, FARP1, ZNF451, CHMP3, SH3BGRL3,
ADIPOR2, OBSL1, PLOD2, MRPS31, FABP5, TIMCC, ATF6, ENO2, SLC35H1, TSPAN31, PFKP, FAHD2A, FARS2, GSTO1, TANK, PPP5C, H3-3B, EIF2AK2, STX8, TAF4, FGFR1, MED20, SF3A3, JMJD6, GTF2IRD1,
ELF1, ZNF223, EPS8, FNDC3A, HIF1AN, FAABTP, ARHGEF2, BUD31, SAP30L, FERMT2, CCSER2, MAPRE1, MYOF, IGF2BP2, FGF5, EXOSC8, SMURF1, RPL18, RUVBL2, E2F6, TMEM94, SMARCA1, BAZ2B, CCT7, ANAPC10,
YWHAB, RIC8B, FXYD5, GNB5, SP100, CAV2, TPM4, LEPR, FTL, MAT2B, STAMBP, TAPBP, PTTG1IP, RPL11, TLK2, BORA, SDHB, NAA16, ACAP2, TAF12, PPP1R11, MRPL58, APAF1, ETV5, TXLNA,
NCAPG2, HSPA9, FZD2, KIF4A, ADRA1B, SH2B3, HMGN2, RAC1, TMSB10, CAPG, TDRD7, MSH6, KLF6, ZNF292, MCCC2, FZD7, RLIG1, TUBA1A, PITPNB, UCP2, CAV1, SCCPDH, ITM2B, MPP1, SLC1A4,
CTSB, ARL4A, CHMP4A, RBM22, CYB5R4

Gene list: LNCAP
Human prostate carcinoma, established from the left supraclavicular lymph node metastasis from a 50-year-old man with prostate carcinoma in 1977; cells were described to be androgen-sensitive. (BRENDA Tissue and Enzyme Source Ontology, BTO_0001321)
